Hepatic sinusoidal dilatation
Homo sapiens, Human Phenotype Ontology gene annotations

Presence of an increased amount of blood in the hepatic capillaries.

Identifier: HP:0035006
Parent terms: is a Abnormal liver parenchyma morphology

Genes with this phenotype in their diseases (1):
- ESAM (endothelial cell adhesion molecule): neurodevelopmental disorder with intracranial hemorrhage, seizures, and spasticity (OMIM:620371, 1/1)
